Set: PMC5316860-ncomms14449-s8.xlsx-Sheet1-Supplementary Data File 7 Fold Changes And Lysine Position S Ubiquitinated In Proteins Of Known Usp9x Interactors Post Usp9x Knock Down In Melanoma Cells
Species: Homo sapiens
Database: Enrichr library Rummagene signatures
Study: PMC5316860
Set type: gene sets mined from supplementary tables of open-access papers
Resource: https://rummagene.com/

Labelled down (34):
CCT4, SUMO2, HUWE1, UBE2L3, UBE4B, PI4K2A, USP34, TTLL12, UBE2V2, PSMA4, UBE2C, ITCH, AHCYL1, MYH9, DCXR, SMN2, UFM1, UBQLN1, PSMB4, SEC24C, UBXN1, MIB1, BIRC2, TCP1, ZNRD2,
UBXN7, EPN1, ELP1, SMN1, NEDD8, SQSTM1, MCL1, UBE2L5, MAGED1
